Organism: Homo sapiens
Source: Harmonizome dataset GeneRIF Biological Term Annotations
Set type: biological term
Association: gene-biological term associations from literature-supported statements describing functions of genes
Measurement: association by literature curation

Genes (162):
ADCYAP1, ADD1, ADM, ADORA1, ADORA2A, AGPAT3, AGT, AGTR1, AGTR2, AKT1, AKT2, ALB, ANKRD2, ANTXR1, APOH, ARF1, ARHGAP1, AVPR2, BIN1, BMP7, BRAF, BSND, C5AR1, C5AR2, CAV1,
CCL5, CCN1, CCN2, CD40, CDH1, CFH, CFL1, CFTR, CHMP2A, CHMP3, CLCN5, CLDN11, CNR1, CNR2, COL18A1, CXCL8, CXCR1, CYP3A5, CYP4F2, DAB2, DCTN1, DDC, DRD1, DRD3, DRD5,
EDN1, EGFR, EGR1, EPCAM, F2RL1, FGF2, FHIT, FOXO3, FXYD2, GJA1, GOLM1, GOLPH3, GRAP, GRK4, GRP, HIF1A, HMGB1, HNF1B, HPX, HSD11B1, ICAM1, ID2, IFNG, IGF2R, IL11,
IL18, IRS2, ITGA6, ITGB1, ITGB6, KIF16B, KLF6, KLK1, LCN2, LEP, LIMA1, MAPK1, MAPK3, MIR155, MMP1, MT3, MYC, NES, NFAT5, NFKB1, NHERF1, NOS2, PACSIN1, PACSIN2, PCBD1,
PIK3CG, PKD1, PKD2, PKP4, PRKG1, PTEN, PTGS2, RAMP2, REN, RHOA, RND3, SFRP4, SLC12A3, SLC13A2, SLC13A3, SLC22A1, SLC22A12, SLC22A3, SLC22A6, SLC22A9, SLC23A2, SLC26A4, SLC28A3, SLC29A1, SLC2A9,
SLC3A1, SLC43A2, SLC4A4, SLC5A12, SLC5A8, SLC6A19, SLC7A10, SLC7A9, SLC9A3, SLC9B2, SMAD1, SMAD3, SNAI1, SNX1, SNX27, SNX4, SNX8, SPHK1, SREBF2, ST6GALNAC6, STARD5, STAT3, TCAP, TGFB1, THBS1,
TK1, TLR2, TNF, TNFAIP3, TRPM6, TWIST1, VEGFA, WNK1, WNK3, YBX1, ZFYVE27, ZFYVE9

Gene list: tubule
